# mesenchyme of scrotal swelling

Organism: Mus musculus
Source: Alliance of Genome Resources curated wild-type expression
Aspect: anatomical structure

Genes expressed here (22):
- Satb1 (special AT-rich sequence binding protein 1): (TS23, RNA in situ)
- Atp1b1 (ATPase, Na+/K+ transporting, beta 1 polypeptide): (TS23, RNA in situ)
- Usf1 (upstream transcription factor 1): (TS23, RNA in situ)
- Lhx4 (LIM homeobox protein 4): (TS23, RNA in situ)
- Six6 (sine oculis-related homeobox 6): (TS23, RNA in situ)
- Ndrg2 (N-myc downstream regulated gene 2): (TS23, RNA in situ)
- Isl1 (ISL1 transcription factor, LIM/homeodomain): (TS23, RNA in situ)
- Tcf7 (transcription factor 7, T cell specific): (TS23, RNA in situ)
- Mrps17 (mitochondrial ribosomal protein S17): (TS23, RNA in situ)
- Rtn4 (reticulon 4): (TS23, RNA in situ)
- Nfib (nuclear factor I/B): (TS23, RNA in situ)
- Tspan12 (tetraspanin 12): (TS23, RNA in situ)
- Meis1 (Meis homeobox 1): (TS23, RNA in situ)
- Crip2 (cysteine rich protein 2): (TS23, RNA in situ)
- Hoxb13 (homeobox B13): (TS23, RNA in situ)
- Pitx2 (paired-like homeodomain transcription factor 2): (TS23, RNA in situ)
- Dsg2 (desmoglein 2): (TS23, RNA in situ)
- Myl9 (myosin, light polypeptide 9, regulatory): (TS23, RNA in situ)
- Rtn2 (reticulon 2 (Z-band associated protein)): (TS23, RNA in situ)
- Upk3bl (uroplakin 3B-like): (TS23, RNA in situ)
- Plekhh1 (pleckstrin homology, MyTH4 and FERM domain containing H1): (TS23, RNA in situ)
- Sqstm1 (sequestosome 1): (TS23, RNA in situ)

Identifier: EMAPA:30512
Parent terms: is a male reproductive system mesenchyme; part of scrotal swelling
